Organism: Homo sapiens
Source: DSigDB
Evidence: Therapeutic Target Database

Inhibitor (4):
- PDF (peptide deformylase, mitochondrial)
- CMA1 (chymase 1)
- DHFR (dihydrofolate reductase)
- HSD11B1 (hydroxysteroid 11-beta dehydrogenase 1)

Compound: AGN-PC-07MI0H
